GO0022904 respiratory electron transport chain
Rattus norvegicus, miEAA, miRWalk GO mature

microRNAs (1):
- rno-miR-145-5p
